cranial nerve V
Danio rerio, FishEnrichr library Phenotype GeneRIF Predicted zscore

Set type: genes predicted for the term from their co-expression with genes already linked to it

Genes (33):
- atp6v0ca (ATPase H+ transporting V0 subunit ca)
- bhlhe22 (basic helix-loop-helix family, member e22)
- cacna1aa (calcium voltage-gated channel subunit alpha1 Aa)
- cntn1b (contactin 1b)
- dmxl2 (Dmx like 2)
- dpysl3 (dihydropyrimidinase like 3)
- edn1 (endothelin 1)
- eno2 (enolase 2)
- epha4a (eph receptor A4a)
- fgfr2 (fibroblast growth factor receptor 2)
- foxo3b (forkhead box O3b)
- gja1b (gap junction protein alpha 1b)
- gsk3ba (glycogen synthase kinase 3 beta, genome duplicate a)
- il6st (interleukin 6 cytokine family signal transduce)
- irx4a (iroquois homeobox 4a)
- lrp2a (low density lipoprotein receptor-related protein 2a)
- macf1a (microtubule actin crosslinking factor 1a)
- mafba (MAF bZIP transcription factor Ba)
- mdka (midkine a)
- ndrg4 (NDRG family member 4)
- nr2f1a (nuclear receptor subfamily 2, group F, member 1a)
- nr2f2 (nuclear receptor subfamily 2, group F, member 2)
- otx2b (orthodenticle homeobox 2b)
- pax6a (paired box 6a)
- s1pr1 (sphingosine-1-phosphate receptor 1)
- shox (shox homeobox)
- six3b (SIX homeobox 3b)
- slc1a2b (solute carrier family 1 member 2b)
- slc6a5 (solute carrier family 6 member 5)
- sox5 (SRY-box transcription factor 5)
- srgap2 (SLIT-ROBO Rho GTPase activating protein 2)
- vsx1 (visual system homeobox 1 homolog, chx10-like)
- zeb2a (zinc finger E-box binding homeobox 2a)
